Organism: Homo sapiens
Source: miEAA, GO Annotations indirect mature

microRNAs (4):
hsa-miR-98-5p, hsa-miR-100-5p, hsa-miR-101-5p, hsa-miR-335-5p

microRNA set: oculomotor nerve development (GO:0021557)
